Structure: accessory olfactory bulb
Species: Mus musculus
Database: Alliance of Genome Resources curated wild-type expression
Identifier: EMAPA:35106
Parent terms: part of olfactory lobe
Child terms with annotated genes: accessory olfactory bulb external plexiform layer (1); accessory olfactory bulb glomerular layer (11); accessory olfactory bulb granule cell layer (11); accessory olfactory bulb mitral cell layer (16)
Aspect: anatomical structure

Genes expressed here (49):
- Ahi1 (Abelson helper integration site 1): (TS28, immunohistochemistry) PMID:18785627; (TS27, immunohistochemistry) PMID:18785627
- Aldh1a2 (aldehyde dehydrogenase family 1, subfamily A2): (TS28, immunohistochemistry) PMID:19519663
- Brpf1 (bromodomain and PHD finger containing, 1): (TS28, knock-in reporter) PMID:24646517
- Calb1 (calbindin 1): (TS24, immunohistochemistry) PMID:10064882
- Casp3 (caspase 3): (TS26, immunohistochemistry) PMID:19519663
- Cdh10 (cadherin 10): (TS28, RNA in situ) PMID:17278136
- Cdh11 (cadherin 11): (TS28, RNA in situ) PMID:17278136
- Cdh13 (cadherin 13): (TS28, RNA in situ) PMID:17278136
- Cdh2 (cadherin 2): (TS28, RNA in situ) PMID:17278136
- Cdh3 (cadherin 3): (TS28, RNA in situ) PMID:17278136; (TS27, RNA in situ) PMID:17278136
- Cdh4 (cadherin 4): (TS28, RNA in situ) PMID:17278136
- Cdh6 (cadherin 6): (TS28, RNA in situ) PMID:17278136
- Cntn6 (contactin 6): (TS28, RNA in situ) PMID:10717476; (TS27, RNA in situ) PMID:10717476
- Dixdc1 (DIX domain containing 1): (TS28, RNA in situ) PMID:15857680
- Dmrtb1 (DMRT-like family B with proline-rich C-terminal, 1): (TS26, RNA in situ) PMID:41630050
- Fpr-rs3 (formyl peptide receptor, related sequence 3): (TS28, immunohistochemistry) PMID:23664818
- Gad1 (glutamate decarboxylase 1): (TS28, RNA in situ) PMID:25322942
- Gnai2 (G protein subunit alpha i2): (TS28, immunohistochemistry) PMID:23664818; (TS28, immunohistochemistry) PMID:19519663
- Gnao1 (guanine nucleotide binding protein, alpha O): (TS28, immunohistochemistry) PMID:18729205
- Gprin1 (G protein-regulated inducer of neurite outgrowth 1): (TS28, immunohistochemistry) PMID:18729205
- Grm1 (glutamate receptor, metabotropic 1): (TS27, immunohistochemistry) PMID:9742149
- Hap1 (huntingtin-associated protein 1): (TS28, RNA in situ) PMID:10713390
- Kirrel2 (kirre like nephrin family adhesion molecule 2): (TS28, immunohistochemistry) PMID:19519663; (TS27, immunohistochemistry) PMID:19519663
- L1cam (L1 cell adhesion molecule): (TS27, immunohistochemistry) PMID:1723996; (TS28, immunohistochemistry) PMID:1723996
- Mboat7 (membrane bound O-acyltransferase domain containing 7): (TS26, immunohistochemistry) PMID:23097495
- Ncam1 (neural cell adhesion molecule 1): (TS28, immunohistochemistry) PMID:10861539; (TS28, immunohistochemistry) PMID:23090063; 1 more
- Ncan (neurocan): (TS28, immunohistochemistry) PMID:10861539
- Neo1 (neogenin): (TS24, RNA in situ) PMID:23457482
- Nrp2 (neuropilin 2): (TS28, knock-in reporter) PMID:16307607; (TS24, immunohistochemistry) PMID:22539416; 1 more
- Omp (olfactory marker protein): (TS28, immunohistochemistry) PMID:10861539; (TS28, immunohistochemistry) PMID:19519663
- Pdcd1lg2 (programmed cell death 1 ligand 2): (TS28, immunohistochemistry) PMID:23090063
- Pde4a (phosphodiesterase 4A, cAMP specific): (TS28, immunohistochemistry) PMID:19519663
- Plagl1 (pleiomorphic adenoma gene-like 1): (TS28, RNA in situ) PMID:11578877
- Plxna1 (plexin A1): (TS24, RNA in situ) PMID:11241833; (TS27, RNA in situ) PMID:11241833
- Plxna3 (plexin A3): (TS24, RNA in situ) PMID:11241833
- Rbfox1 (RNA binding protein, fox-1 homolog (C. elegans) 1): (TS28, RNA in situ) PMID:21346316
- Rgma (repulsive guidance molecule family member A): (TS24, RNA in situ) PMID:23457482
- Rgmb (repulsive guidance molecule family member B): (TS24, RNA in situ) PMID:23457482
- Slc29a4 (solute carrier family 29 (nucleoside transporters), member 4): (TS28, immunohistochemistry) PMID:17408864
- Slc30a3 (solute carrier family 30 (zinc transporter), member 3): (TS28, RNA in situ) PMID:12401442; (TS27, RNA in situ) PMID:12401442
- Tbr1 (T-box brain transcription factor 1): (TS28, RNA in situ) PMID:7619531
- Tfap2a (transcription factor AP-2, alpha): (TS25, RNA in situ) PMID:14572467
- Tfap2c (transcription factor AP-2, gamma): (TS25, RNA in situ) PMID:14572467
- Tfap2e (transcription factor AP-2, epsilon): (TS24, RNA in situ) PMID:14572467; (TS28, RNA in situ) PMID:14572467; 2 more
- Thbs3 (thrombospondin 3): (TS27, RNA in situ) PMID:8400410
- Unc5a (unc-5 netrin receptor A): (TS24, RNA in situ) PMID:23457482
- Unc5b (unc-5 netrin receptor B): (TS24, RNA in situ) PMID:23457482
- Unc5c (unc-5 netrin receptor C): (TS24, RNA in situ) PMID:23457482
- Unc5d (unc-5 netrin receptor D): (TS24, RNA in situ) PMID:23457482

Further genes annotated to more specific terms (9):
Ntng1, Cdh8, Grm8, Serpine2, Eomes, Epha5, Rack1, Cntn5, Pou2f2
